microcephalic primordial dwarfism due to ZNF335 deficiency
Homo sapiens, GenCC gene-disease validity submissions

Identifier: MONDO:0014043

Genes (1):
- ZNF335 (zinc finger protein 335): moderate (autosomal recessive, Ambry Genetics); strong (autosomal recessive, Labcorp Genetics (formerly Invitae)) PMID:23178126 PMID:26795593; supportive (autosomal recessive, Orphanet) PMID:23178126; strong (autosomal recessive, PanelApp Australia) PMID:23178126 PMID:27540107; 1 more
